negative regulation of double-strand break repair (GO:2000780)
Rattus norvegicus, miEAA, GO Annotations indirect mature

microRNAs (1):
- rno-miR-203a-3p
